Relations of Homo sapiens SLC44A5 in curated interaction databases, through Pathway Commons

SLC44A5 interacts with ATG9A (IntAct/BioGRID) [PMID 28514442, 33961781]; BDNF (IntAct) [PMID 32814053]; CANX (BioGRID) [PMID 35271311]; CBX5 (IntAct) [PMID 32814053]; CFTR (IntAct) [PMID 35156780]; CHRNA4 (BioGRID) [PMID 33961781]; CLDND1 (IntAct/BioGRID) [PMID 28514442, 33961781]; CLGN (BioGRID) [PMID 33961781]; HTT (IntAct) [PMID 32814053]; JPH3 (IntAct) [PMID 32814053]; KRTCAP2 (BioGRID) [PMID 33961781]; MOSPD2 (IntAct/BioGRID) [PMID 28514442, 33961781]; NME2P1 (IntAct/BioGRID) [PMID 28514442, 33961781]; OR10S1 (BioGRID) [PMID 33961781]; OR2G6 (BioGRID) [PMID 33961781]; PECAM1 (IntAct) [PMID 32814053]; PSCA (BioGRID) [PMID 33961781]; RAD23A (IntAct) [PMID 32814053]; REEP4 (IntAct/BioGRID) [PMID 28514442, 33961781]; RNF181 (IntAct/BioGRID) [PMID 28514442, 33961781]; SERPINH1 (IntAct) [PMID 32814053]; SMIM5 (BioGRID) [PMID 33961781]; SMURF1 (BioGRID) [PMID 15761153]; TAB1 (BioGRID) [PMID 19675569]; TAB2 (BioGRID) [PMID 10882101, 17158449, 19675569].
SLC44A5 interacts with TARDBP (IntAct) [PMID 32814053]; TCTN2 (BioGRID) [PMID 33961781]; TGFBR2 (IntAct) [PMID 32814053]; TMEM63A (IntAct/BioGRID) [PMID 28514442]; TNFRSF10C (BioGRID) [PMID 33961781]; TRAF6 (BioGRID) [PMID 10882101]; TRIM9 (BioGRID) [PMID 33378226]; TTYH1 (BioGRID) [PMID 33961781]; UPK1A (IntAct/BioGRID) [PMID 28514442].